ChorionicVilliSamples_Farina09_10genes
Homo sapiens, GeneSigDB

Table 4—Deregulated genes in Pre-eclampsia (PE) versus control samples

Tissue: Chorionic Villi Samples
Study organism: Human
Platform: affy_U133Plus2
Source paper: PMID 19731222, Table41

Genes (10):
TTN, LTF, CLDN6, MAS1, F8, ADD1, VASH1, BTD, HLA-DRB4, F2
